Organism: Homo sapiens
Source: Harmonizome dataset DGIdb Drug Targets 2026
Set type: drug
Association: protein-drug associations by data aggregation and curation
Measurement: association by data aggregation

Genes (18):
- SDHB (succinate dehydrogenase complex iron sulfur subunit B)
- SOD2 (superoxide dismutase 2)
- FST (follistatin)
- HSPA8 (heat shock protein family A (Hsp70) member 8)
- CXCL10 (C-X-C motif chemokine ligand 10)
- HMGB1 (high mobility group box 1)
- FOS (Fos proto-oncogene, AP-1 transcription factor subunit)
- GGT1 (gamma-glutamyltransferase 1)
- LDLR (low density lipoprotein receptor)
- ITGB2 (integrin subunit beta 2)
- CTLA4 (cytotoxic T-lymphocyte associated protein 4)
- KCNE1 (potassium voltage-gated channel subfamily E regulatory subunit 1)
- PLAU (plasminogen activator, urokinase)
- NOS1 (nitric oxide synthase 1)
- MYC (MYC proto-oncogene, bHLH transcription factor)
- HRAS (HRas proto-oncogene, GTPase)
- BDNF (brain derived neurotrophic factor)
- ABCB1 (ATP binding cassette subfamily B member 1)

Set: ANTIBIOTIC
Link: https://dgidb.org/results?searchType=drug&searchTerms=ANTIBIOTIC
